# pontocerebellar hypoplasia type 9

Organism: Mus musculus
Source: Alliance of Genome Resources disease annotations
Evidence codes: IEA electronic annotation

A pontocerebellar hypoplasia that is characterized by progressive microcephaly, spasticity, seizure and brain atrophy, has material basis in autosomal recessive inheritance of mutation in the AMPD2 gene.

Associated genes (1):
- Ampd2 (adenosine monophosphate deaminase 2): implicated via orthology, IEA based on AMPD2 (Hsa)

Identifier: DOID:0060278
Synonyms: PCH9
Parent terms: is a pontocerebellar hypoplasia
